# vitelline artery

Organism: Mus musculus
Source: Alliance of Genome Resources curated wild-type expression
Aspect: anatomical structure

Genes expressed here (31):
- Acta2 (actin alpha 2, smooth muscle, aorta): (TS19, immunohistochemistry) PMID:8905017; (TS15, immunohistochemistry) PMID:34910918; 1 more
- Acvrl1 (activin A receptor, type II-like 1): (TS14, RNA in situ) PMID:11062473
- Ahctf1 (AT hook containing transcription factor 1): (TS19, immunohistochemistry) PMID:11952839
- Cd34 (CD34 antigen): (TS15, RT-PCR) PMID:9058795; (TS14, RNA in situ) PMID:9310481; 5 more
- Cdh5 (cadherin 5): (TS15, immunohistochemistry) PMID:34910918; (TS17, immunohistochemistry) PMID:25241746; 2 more
- Chst15 (carbohydrate sulfotransferase 15): (TS14, RNA in situ) PMID:17051481; (TS13, RNA in situ) PMID:17051481
- Dll4 (delta like canonical Notch ligand 4): (TS17, knock-in reporter) PMID:15923152; (TS12, immunohistochemistry) PMID:34910918; 3 more
- Efnb2 (ephrin B2): (TS17, knock-in reporter) PMID:23406903
- Ephb4 (Eph receptor B4): (TS15, knock-in reporter) PMID:10518221
- Hand1 (heart and neural crest derivatives expressed 1): (TS15, RNA in situ) PMID:9811571
- Hhex (hematopoietically expressed homeobox): (TS13, RNA in situ) PMID:9389666
- Htra1 (HtrA serine peptidase 1): (TS12, immunohistochemistry) PMID:15557215
- Il3 (interleukin 3): (TS19, RNA in situ) PMID:16890157
- Kdr (kinase insert domain protein receptor): (TS14, immunohistochemistry) PMID:9846489; (TS15, RNA in situ) PMID:8223275; 1 more
- Kit (Kit proto-oncogene receptor tyrosine kinase): (TS17, immunohistochemistry) PMID:22558218; (TS17, immunohistochemistry) PMID:27105579; 6 more
- Mecom (MDS1 and EVI1 complex locus): (TS17, knock-in reporter) PMID:36104564
- Mixl1 (Mix paired-like homeobox): (TS14, immunohistochemistry) PMID:24632399
- Mki67 (antigen identified by monoclonal antibody Ki 67): (TS17, immunohistochemistry) PMID:22558218
- Neurl3 (neuralized E3 ubiquitin protein ligase 3): (TS16, knock-in reporter) PMID:37230320
- Pecam1 (platelet/endothelial cell adhesion molecule 1): (TS15, immunohistochemistry) PMID:22558218; (TS15, immunohistochemistry) PMID:27389484; 9 more
- Pitx2 (paired-like homeodomain transcription factor 2): (TS18, RNA in situ) PMID:8944018
- Postn (periostin, osteoblast specific factor): (TS15, RNA in situ) PMID:12799472
- Ptprc (protein tyrosine phosphatase receptor type C): (TS17, immunohistochemistry) PMID:22558218; (TS17, immunohistochemistry) PMID:25241746; 1 more
- Rag1 (recombination activating 1): (TS15, RT-PCR) PMID:9058795; (TS16, RT-PCR) PMID:9058795
- Runx1 (runt related transcription factor 1): (TS14, knock-in reporter) PMID:23639725; (TS17, immunohistochemistry) PMID:27105579; 13 more
- Smarca2 (SWI/SNF related BAF chromatin remodeling complex subunit ATPase 2): (TS13, immunohistochemistry) PMID:11231080; (TS14, immunohistochemistry) PMID:11231080
- Sox17 (SRY (sex determining region Y)-box 17): (TS15, immunohistochemistry) PMID:26418893
- Spn (sialophorin): (TS14, immunohistochemistry) PMID:25241746; (TS17, immunohistochemistry) PMID:25241746; 1 more
- Tardbp (TAR DNA binding protein): (TS15, knock-in reporter) PMID:20040602
- Tek (TEK receptor tyrosine kinase): (TS17, immunohistochemistry) PMID:10029583; (TS14, immunohistochemistry) PMID:9846489
- Unc5b (unc-5 netrin receptor B): (TS16, knock-in reporter) PMID:37230320

Identifier: EMAPA:16207
Parent terms: is a artery; is a vitelline blood vessel
